GO term: calcium sensitive guanylate cyclase activator activity
Species: Bos taurus
Database: Gene Ontology annotations
Description: Binds to and increases the activity of guanylate cyclase in response to a change in calcium ion concentration.
Identifier: GO:0008048
Parent terms: is a guanylate cyclase activator activity
Aspect: molecular function
Evidence codes: IBA biological aspect of ancestor; IDA direct assay; IEA electronic annotation; ISS sequence or structural similarity

Genes annotated directly (3):
- GUCA1A (guanylate cyclase activator 1A): enables, IDA PMID:26703466; ISS; IBA; IEA
- GUCA1B (guanylate cyclase activator 1B): enables, IBA; IEA
- NCS1 (neuronal calcium sensor 1): enables, IBA
